Organism: Mus musculus
Source: Gene Ontology annotations
Aspect: biological process
Evidence codes: IDA direct assay; IEA electronic annotation; ISO sequence orthology; ISS sequence or structural similarity

Genes annotated directly (6):
- Ikbke (inhibitor of kappaB kinase epsilon): involved in, IDA (occurs in lung) PMID:24882218
- Csprs (component of Sp100-rs): involved in, ISO
- Sp100 (nuclear antigen Sp100): involved in, ISO
- Trim56 (tripartite motif-containing 56): involved in, IDA PMID:21074459
- Stat1 (signal transducer and activator of transcription 1): involved in, IDA (occurs in lung) PMID:24882218
- Shmt2 (serine hydroxymethyltransferase 2 (mitochondrial)): involved in, IEA; ISO

Genes annotated directly: involved in, ISS; IEA; ISO (5):
- Ch25h (cholesterol 25-hydroxylase)
- Isg15 (ISG15 ubiquitin-like modifier)
- Setd2 (SET domain containing 2)
- Shfl (shiftless antiviral inhibitor of ribosomal frameshifting)
- Smpd1 (sphingomyelin phosphodiesterase 1, acid lysosomal)

Further genes annotated to more specific terms (62):
- Ifitm1 (interferon induced transmembrane protein 1)
- Cr2 (complement receptor 2)
- Ifitm6 (interferon induced transmembrane protein 6)
- Myd88 (myeloid differentiation primary response gene 88)
- Trex1 (three prime repair exonuclease 1)
- Ifna4 (interferon alpha 4)
- Ifna1 (interferon alpha 1)
- Sin3a (SIN3 transcription regulator family member A)
- Gpr108 (G protein-coupled receptor 108)
- Ifna15 (interferon alpha 15)
- Ifnab (interferon alpha B)
- Oas1a (2'-5' oligoadenylate synthetase 1A)
- Cul3 (cullin 3)
- Oas2 (2'-5' oligoadenylate synthetase 2)
- Oasl2 (2'-5' oligoadenylate synthetase-like 2)
- Ifna12 (interferon alpha 12)
- Eif4e2 (eukaryotic translation initiation factor 4E member 2)
- Irf3 (interferon regulatory factor 3)
- Ifna7 (interferon alpha 7)
- Tyk2 (tyrosine kinase 2)
- Irf7 (interferon regulatory factor 7)
- Ifna13 (interferon alpha 13)
- Ifna14 (interferon alpha 14)
- Ifnar2 (interferon (alpha and beta) receptor 2)
- Hdac4 (histone deacetylase 4)
- Ubr4 (ubiquitin protein ligase E3 component n-recognin 4)
- Gm13271 (predicted gene 13271)
- Ifna5 (interferon alpha 5)
- Jak1 (Janus kinase 1)
- Trim6 (tripartite motif-containing 6)
- Oas1d (2'-5' oligoadenylate synthetase 1D)
- Ifitm3 (interferon induced transmembrane protein 3)
- Irak1 (interleukin-1 receptor-associated kinase 1)
- Stat2 (signal transducer and activator of transcription 2)
- Morc3 (microrchidia 3)
- Ifitm7 (interferon induced transmembrane protein 7)
- Oas3 (2'-5' oligoadenylate synthetase 3)
- Ifna6 (interferon alpha 6)
- Ifna2 (interferon alpha 2)
- Gm13276 (predicted gene 13276)
- Zswim8 (zinc finger SWIM-type containing 8)
- Gm13283 (predicted gene 13283)
- Ddb1 (damage specific DNA binding protein 1)
- Oasl1 (2'-5' oligoadenylate synthetase-like 1)
- Oas1h (2'-5' oligoadenylate synthetase 1H)
- Gm13275 (predicted gene 13275)
- Ube2k (ubiquitin-conjugating enzyme E2K)
- Ifih1 (interferon induced with helicase C domain 1)
- Ifne (interferon epsilon)
- Cul4a (cullin 4A)
- Trim65 (tripartite motif-containing 65)
- Oas1e (2'-5' oligoadenylate synthetase 1E)
- Rbx1 (ring-box 1)
- Ifnb1 (interferon beta 1, fibroblast)
- Ifnar1 (interferon (alpha and beta) receptor 1)
- Oas1c (2'-5' oligoadenylate synthetase 1C)
- Ifna16 (interferon alpha 16)
- Ifna11 (interferon alpha 11)
- Ifna9 (interferon alpha 9)
- Oas1f (2'-5' oligoadenylate synthetase 1F)
- Ifnk (interferon kappa)
- Ifitm2 (interferon induced transmembrane protein 2)

GO term: response to type I interferon
Any process that results in a change in state or activity of a cell or an organism (in terms of movement, secretion, enzyme production, gene expression, etc.) as a result of a type I interferon stimulus. Type I interferons include the interferon-alpha, beta, delta, episilon, zeta, kappa, tau, and omega gene families.
Identifier: GO:0034340
Synonyms: response to type I IFN
Parent terms: is a response to cytokine; part of innate immune response
Child terms with annotated genes: cellular response to type I interferon (64)
